non-syndromic X-linked intellectual disability 105
Mus musculus, Alliance of Genome Resources disease annotations

A non-syndromic X-linked intellectual disability characterized by borderline to moderate intellectual disability, variable poor or absent speech, and behavioral problems that has material basis in hemizygous mutation in the USP27X gene on chromosome Xp11.23.

Identifier: DOID:0112036
Synonyms: INTELLECTUAL DISABILITY, X-LINKED 105; MRX105; USP27X-RELATED CONDITION; XLID105; X-linked intellectual developmental disorder 105; X-linked mental retardation 105
Parent terms: is a non-syndromic X-linked intellectual disability; is a X-linked recessive disease
Evidence codes: IEA electronic annotation

Associated genes (1):
- Usp27x (ubiquitin specific peptidase 27, X chromosome): implicated via orthology, IEA based on USP27X (Hsa)
